Relations of Homo sapiens BCL2L11 in MSigDB transcription factor motif sets, through Pathway Commons

BCL2L11 has its expression controlled by DDIT3 [PMID 12637528, 12913110, 14981546, 15824087, 16266983, 16373335 and 9 more]; E4F1; EGR1; EGR2; EGR3; FOXO4 [PMID 12637528, 12913110, 14981546, 15824087, 16266983, 16373335 and 9 more]; HIF1A; KLF12; LEF1; MEF2A; SOX9.